# fatty acid beta-oxidation

Organism: Candida tropicalis MYA-3404
Source: Gene Ontology annotations
Aspect: biological process
Evidence codes: IEA electronic annotation

A fatty acid oxidation process that results in the complete oxidation of a long-chain fatty acid. Fatty acid beta-oxidation begins with the addition of coenzyme A to a fatty acid, and occurs by successive cycles of reactions during each of which the fatty acid is shortened by a two-carbon fragment removed as acetyl coenzyme A; the cycle continues until only two or three carbons remain (as acetyl-CoA or propionyl-CoA respectively).

Genes annotated directly: acts upstream of or within, IEA (6):
PXP2, POX1, FOX2, CAT2, POX1-3, PEX5

Identifier: GO:0006635
Parent terms: is a fatty acid catabolic process; is a fatty acid oxidation
